GO term: Swr1 complex
Species: Candidozyma auris
Database: Gene Ontology annotations
Description: A multisubunit protein complex that is involved in chromatin remodeling. It is required for the incorporation of the histone variant H2AZ into chromatin. In S. cerevisiae, the complex contains Swr1p, a Swi2/Snf2-related ATPase, and 12 additional subunits.
Identifier: GO:0000812
Synonyms: SWR-C
Parent terms: is a histone deacetylase complex; is a INO80-type complex; part of nuclear chromosome
Aspect: cellular component
Evidence codes: IEA electronic annotation

Genes annotated directly (2):
- B9J08_001149: part of, IEA
- B9J08_003996: part of, IEA
